GO term: isoleucine-tRNA ligase activity
Species: Candida dubliniensis CD36
Database: Gene Ontology annotations
Description: Catalysis of the reaction: L-isoleucine + ATP + tRNA(Ile) = L-isoleucyl-tRNA(Ile) + AMP + diphosphate + 2 H+.
Identifier: GO:0004822
Synonyms: isoleucyl-tRNA synthetase activity
Parent terms: is a aminoacyl-tRNA ligase activity
Aspect: molecular function
Evidence codes: IEA electronic annotation

Genes annotated directly (1):
- CD36_28550 (isoleucine--tRNA ligase): enables, IEA
